cellular response to vascular endothelial growth factor stimulus (GO:0035924)
Homo sapiens, miEAA, GO Annotations indirect mature

microRNAs (529):
hsa-miR-520h, hsa-miR-664b-3p, hsa-miR-4762-5p, hsa-miR-6847-5p, hsa-miR-2276-5p, hsa-miR-200b-3p, hsa-miR-4789-5p, hsa-miR-1229-3p, hsa-miR-527, hsa-miR-367-5p, hsa-miR-3132, hsa-miR-124-5p, hsa-miR-7110-5p, hsa-miR-30a-5p, hsa-miR-585-5p, hsa-miR-6877-5p, hsa-miR-579-3p, hsa-miR-378e, hsa-miR-6875-5p, hsa-miR-324-5p, hsa-miR-6892-3p, hsa-miR-6883-3p, hsa-miR-4473, hsa-miR-148b-3p, hsa-miR-5680,
hsa-miR-6845-5p, hsa-miR-3941, hsa-miR-147a, hsa-miR-186-3p, hsa-miR-2114-5p, hsa-miR-6818-5p, hsa-miR-215-3p, hsa-miR-627-3p, hsa-miR-4263, hsa-miR-329-3p, hsa-miR-4512, hsa-miR-1293, hsa-miR-4287, hsa-miR-139-5p, hsa-miR-30d-5p, hsa-miR-1253, hsa-miR-6512-3p, hsa-miR-6757-3p, hsa-miR-1234-3p, hsa-miR-497-5p, hsa-miR-302f, hsa-miR-16-5p, hsa-miR-134-5p, hsa-miR-4289, hsa-miR-129-5p,
hsa-miR-200c-3p, hsa-miR-200a-3p, hsa-miR-4252, hsa-miR-5006-3p, hsa-miR-659-3p, hsa-miR-3680-3p, hsa-miR-7107-5p, hsa-miR-6740-3p, hsa-miR-668-3p, hsa-miR-3919, hsa-miR-221-3p, hsa-miR-4270, hsa-miR-320a-3p, hsa-miR-29a-3p, hsa-miR-6722-3p, hsa-miR-654-5p, hsa-miR-449b-5p, hsa-miR-1909-3p, hsa-miR-3144-5p, hsa-miR-4469, hsa-miR-6859-5p, hsa-miR-4722-5p, hsa-miR-504-5p, hsa-miR-130b-3p, hsa-miR-3191-3p,
hsa-miR-361-5p, hsa-miR-515-3p, hsa-miR-28-5p, hsa-miR-6510-5p, hsa-miR-5047, hsa-miR-6844, hsa-miR-3943, hsa-miR-548aa, hsa-miR-6752-5p, hsa-miR-3149, hsa-miR-4524a-5p, hsa-miR-761, hsa-miR-495-5p, hsa-miR-4257, hsa-miR-1291, hsa-miR-3924, hsa-miR-3064-3p, hsa-miR-181a-5p, hsa-miR-3125, hsa-miR-371b-3p, hsa-miR-1827, hsa-miR-24-3p, hsa-miR-1296-3p, hsa-miR-5001-5p, hsa-miR-623,
hsa-miR-107, hsa-miR-877-5p, hsa-miR-101-3p, hsa-miR-3646, hsa-miR-296-5p, hsa-miR-125a-3p, hsa-miR-548au-3p, hsa-miR-6731-5p, hsa-miR-126-5p, hsa-miR-185-5p, hsa-miR-30b-5p, hsa-miR-128-2-5p, hsa-miR-4423-5p, hsa-miR-557, hsa-miR-125a-5p, hsa-miR-6861-5p, hsa-miR-7160-5p, hsa-miR-4802-3p, hsa-miR-576-5p, hsa-miR-6820-5p, hsa-miR-24-2-5p, hsa-miR-3612, hsa-miR-6805-3p, hsa-miR-19b-3p, hsa-miR-3680-5p,
hsa-miR-4700-5p, hsa-miR-26a-5p, hsa-miR-4687-3p, hsa-miR-6781-5p, hsa-miR-219b-3p, hsa-miR-5688, hsa-miR-3173-3p, hsa-miR-1184, hsa-miR-17-5p, hsa-miR-6769b-5p, hsa-miR-4639-5p, hsa-miR-6756-5p, hsa-miR-338-5p, hsa-miR-1261, hsa-miR-8082, hsa-miR-5695, hsa-miR-197-5p, hsa-miR-6868-5p, hsa-miR-920, hsa-miR-4745-5p, hsa-miR-1203, hsa-miR-208a-5p, hsa-miR-378h, hsa-miR-5692a, hsa-miR-548aw,
hsa-miR-762, hsa-miR-6782-5p, hsa-miR-424-5p, hsa-miR-582-5p, hsa-miR-6081, hsa-miR-141-5p, hsa-miR-5691, hsa-miR-196a-5p, hsa-miR-330-5p, hsa-miR-764, hsa-miR-422a, hsa-miR-335-5p, hsa-miR-1277-3p, hsa-miR-642b-5p, hsa-miR-5696, hsa-miR-548as-3p, hsa-miR-204-5p, hsa-miR-519e-3p, hsa-miR-6090, hsa-miR-4456, hsa-miR-4436a, hsa-miR-4524a-3p, hsa-miR-144-3p, hsa-miR-766-3p, hsa-miR-5591-5p,
hsa-miR-371a-3p, hsa-miR-5193, hsa-miR-20a-5p, hsa-miR-4763-3p, hsa-miR-206, hsa-miR-3164, hsa-miR-6870-3p, hsa-miR-5682, hsa-miR-192-3p, hsa-miR-4310, hsa-miR-197-3p, hsa-miR-2861, hsa-miR-6762-5p, hsa-miR-539-3p, hsa-miR-5000-3p, hsa-miR-23b-3p, hsa-miR-4483, hsa-miR-122-5p, hsa-miR-4700-3p, hsa-miR-378i, hsa-miR-6749-3p, hsa-miR-6820-3p, hsa-miR-21-5p, hsa-miR-4673, hsa-miR-3662,
hsa-miR-17-3p, hsa-miR-186-5p, hsa-miR-1229-5p, hsa-miR-19b-1-5p, hsa-miR-106b-5p, hsa-miR-128-1-5p, hsa-miR-95-5p, hsa-miR-19a-3p, hsa-miR-629-3p, hsa-miR-18a-3p, hsa-miR-4685-3p, hsa-miR-4438, hsa-miR-211-5p, hsa-miR-590-3p, hsa-miR-6746-5p, hsa-miR-183-5p, hsa-miR-646, hsa-miR-148a-5p, hsa-miR-4498, hsa-miR-4481, hsa-miR-548ay-3p, hsa-miR-378b, hsa-miR-483-5p, hsa-miR-637, hsa-miR-449a,
hsa-miR-8085, hsa-miR-599, hsa-miR-141-3p, hsa-miR-205-5p, hsa-miR-2682-3p, hsa-miR-4671-3p, hsa-miR-203a-3p, hsa-miR-1236-3p, hsa-miR-124-3p, hsa-miR-615-3p, hsa-miR-205-3p, hsa-miR-33b-3p, hsa-miR-92b-3p, hsa-miR-6759-3p, hsa-miR-7113-3p, hsa-miR-3925-3p, hsa-miR-345-3p, hsa-miR-6077, hsa-miR-4294, hsa-miR-3163, hsa-miR-373-3p, hsa-miR-15a-5p, hsa-miR-1-5p, hsa-miR-6781-3p, hsa-miR-484,
hsa-miR-5088-3p, hsa-miR-7155-5p, hsa-miR-32-5p, hsa-miR-873-3p, hsa-miR-3126-5p, hsa-miR-199a-5p, hsa-miR-744-3p, hsa-miR-1227-3p, hsa-miR-184, hsa-miR-6720-5p, hsa-miR-199a-3p, hsa-miR-485-5p, hsa-miR-126-3p, hsa-miR-16-1-3p, hsa-miR-125b-5p, hsa-miR-3128, hsa-miR-708-5p, hsa-let-7g-3p, hsa-miR-513b-5p, hsa-miR-1252-3p, hsa-miR-92a-3p, hsa-miR-146a-5p, hsa-miR-372-3p, hsa-miR-7515, hsa-miR-4695-5p,
hsa-miR-8089, hsa-miR-4533, hsa-miR-3690, hsa-miR-6778-5p, hsa-miR-122b-3p, hsa-miR-4478, hsa-miR-942-5p, hsa-miR-660-3p, hsa-miR-4288, hsa-miR-363-3p, hsa-miR-6773-3p, hsa-miR-4743-5p, hsa-miR-4789-3p, hsa-miR-302d-3p, hsa-miR-330-3p, hsa-miR-6760-5p, hsa-miR-3134, hsa-miR-1267, hsa-miR-369-3p, hsa-miR-338-3p, hsa-miR-4313, hsa-miR-4719, hsa-miR-421, hsa-miR-4680-5p, hsa-miR-6754-5p,
hsa-miR-1208, hsa-miR-6808-5p, hsa-miR-4651, hsa-miR-5692c, hsa-miR-5692b, hsa-miR-4797-5p, hsa-miR-4492, hsa-miR-1250-3p, hsa-miR-4768-3p, hsa-miR-378f, hsa-miR-3151-5p, hsa-miR-6864-3p, hsa-let-7a-5p, hsa-miR-6748-5p, hsa-miR-103a-3p, hsa-miR-515-5p, hsa-miR-362-3p, hsa-miR-548e-5p, hsa-miR-3194-3p, hsa-miR-3137, hsa-miR-1225-3p, hsa-miR-6836-3p, hsa-miR-3672, hsa-miR-7-5p, hsa-miR-92a-2-5p,
hsa-miR-4454, hsa-miR-3161, hsa-miR-5588-5p, hsa-miR-23a-3p, hsa-miR-128-3p, hsa-miR-506-3p, hsa-miR-6759-5p, hsa-let-7b-5p, hsa-miR-4524b-5p, hsa-miR-342-3p, hsa-miR-503-5p, hsa-miR-6871-3p, hsa-miR-485-3p, hsa-miR-6760-3p, hsa-miR-6770-5p, hsa-miR-33b-5p, hsa-miR-30a-3p, hsa-miR-4667-3p, hsa-miR-670-5p, hsa-miR-3139, hsa-miR-378d, hsa-miR-4735-5p, hsa-miR-214-3p, hsa-miR-451b, hsa-let-7d-5p,
hsa-miR-541-3p, hsa-miR-507, hsa-miR-6837-3p, hsa-miR-4755-5p, hsa-miR-6872-3p, hsa-miR-1-3p, hsa-miR-6501-5p, hsa-miR-27b-3p, hsa-miR-326, hsa-miR-3654, hsa-miR-378a-3p, hsa-miR-4774-3p, hsa-miR-133a-3p, hsa-miR-6742-5p, hsa-miR-374b-5p, hsa-miR-9-5p, hsa-miR-93-5p, hsa-miR-591, hsa-miR-718, hsa-miR-6893-5p, hsa-miR-6887-3p, hsa-miR-548at-3p, hsa-miR-450b-5p, hsa-miR-331-3p, hsa-miR-377-3p,
hsa-miR-4279, hsa-miR-218-5p, hsa-miR-6866-5p, hsa-miR-100-5p, hsa-miR-4649-3p, hsa-miR-650, hsa-miR-5189-3p, hsa-miR-3154, hsa-miR-4468, hsa-miR-101-5p, hsa-miR-195-5p, hsa-miR-4534, hsa-miR-3916, hsa-miR-6842-5p, hsa-miR-152-3p, hsa-miR-363-5p, hsa-miR-4463, hsa-miR-6771-5p, hsa-miR-942-3p, hsa-miR-4497, hsa-miR-8055, hsa-miR-374a-5p, hsa-miR-26b-5p, hsa-miR-500a-5p, hsa-miR-4441,
hsa-miR-4799-5p, hsa-miR-140-5p, hsa-miR-6766-5p, hsa-miR-30e-5p, hsa-miR-608, hsa-miR-8064, hsa-miR-7159-5p, hsa-miR-1277-5p, hsa-miR-8065, hsa-miR-548t-3p, hsa-miR-6732-5p, hsa-miR-7157-5p, hsa-miR-6516-5p, hsa-miR-6810-5p, hsa-miR-3978, hsa-miR-7159-3p, hsa-miR-603, hsa-miR-4712-3p, hsa-miR-21-3p, hsa-miR-6761-3p, hsa-miR-548ap-3p, hsa-miR-335-3p, hsa-miR-519d-5p, hsa-miR-3678-3p, hsa-miR-34c-5p,
hsa-miR-4799-3p, hsa-miR-1231, hsa-miR-4645-5p, hsa-miR-5571-3p, hsa-miR-6793-5p, hsa-miR-4652-5p, hsa-miR-29c-3p, hsa-miR-3619-5p, hsa-miR-759, hsa-miR-8485, hsa-miR-6838-5p, hsa-miR-299-3p, hsa-miR-4482-3p, hsa-miR-6831-3p, hsa-miR-632, hsa-miR-598-5p, hsa-miR-6873-5p, hsa-miR-4539, hsa-miR-1207-5p, hsa-miR-483-3p, hsa-miR-6891-5p, hsa-miR-568, hsa-miR-3907, hsa-miR-33a-5p, hsa-miR-4720-5p,
hsa-miR-649, hsa-miR-7-1-3p, hsa-miR-6849-3p, hsa-miR-5582-5p, hsa-miR-30c-5p, hsa-miR-935, hsa-miR-96-5p, hsa-miR-7158-3p, hsa-miR-6769a-5p, hsa-miR-567, hsa-miR-34b-3p, hsa-miR-1233-5p, hsa-miR-411-5p, hsa-miR-374b-3p, hsa-miR-3162-3p, hsa-miR-3929, hsa-miR-7-2-3p, hsa-miR-4300, hsa-miR-6884-5p, hsa-miR-3160-3p, hsa-miR-518a-5p, hsa-miR-1301-3p, hsa-miR-4775, hsa-miR-410-3p, hsa-miR-150-5p,
hsa-miR-665, hsa-miR-29b-3p, hsa-miR-6726-5p, hsa-miR-130a-3p, hsa-miR-4793-5p, hsa-miR-5694, hsa-miR-148a-3p, hsa-miR-6867-3p, hsa-miR-383-5p, hsa-miR-106a-5p, hsa-miR-1303, hsa-miR-642a-5p, hsa-miR-4524b-3p, hsa-miR-153-5p, hsa-miR-520g-3p, hsa-miR-7156-3p, hsa-miR-1183, hsa-miR-7151-3p, hsa-miR-5196-3p, hsa-miR-181a-2-3p, hsa-miR-505-3p, hsa-miR-4254, hsa-miR-519e-5p, hsa-miR-15b-5p, hsa-miR-2467-3p,
hsa-miR-495-3p, hsa-miR-297, hsa-miR-643, hsa-miR-490-3p, hsa-miR-10b-5p, hsa-miR-6507-3p, hsa-miR-1227-5p, hsa-miR-6827-5p, hsa-miR-155-5p, hsa-miR-27a-3p, hsa-miR-423-3p, hsa-miR-6125, hsa-miR-4667-5p, hsa-miR-503-3p, hsa-miR-3152-5p, hsa-miR-429, hsa-miR-455-5p, hsa-miR-378c, hsa-let-7a-2-3p, hsa-miR-34a-5p, hsa-miR-4715-3p, hsa-miR-3688-3p, hsa-miR-940, hsa-miR-20b-5p, hsa-miR-3196,
hsa-miR-193b-3p, hsa-miR-6745, hsa-miR-145-5p, hsa-miR-208b-5p
